Organism: Homo sapiens
Source: Human Reference Atlas ASCT+B tables
Organ: main bronchus

Gene markers (10):
DES, HEY2, ACTA2, COL1A2, MYH11, MFAP4, NOTCH3, NTRK3, DCN, ITGA7

Protein markers (3):
ACTA2, ITGA7, NTRK3

Cell type: blood vessel smooth muscle cell, main bronchus
Located in: arterial system smooth muscle; venous system smooth muscle
